# B-CELL MALIGNANCY, LOW-GRADE

Organism: Homo sapiens
Source: Enrichr library DisGeNET
Set type: genes associated with a disease
Resource: https://www.disgenet.org

Genes (17):
- ARL11 (ARF like GTPase 11)
- ATM (ATM serine/threonine kinase)
- BCL11A (BCL11 transcription factor A)
- BCL2L11 (BCL2 like 11)
- CCND1 (cyclin D1)
- CDKN2A (cyclin dependent kinase inhibitor 2A)
- EGFR (epidermal growth factor receptor)
- IGHG1 (immunoglobulin heavy constant gamma 1 (G1m marker))
- IGHV3-21 (immunoglobulin heavy variable 3-21)
- IKZF3 (IKAROS family zinc finger 3)
- KRT20 (keratin 20)
- LILRB4 (leukocyte immunoglobulin like receptor B4)
- MS4A1 (membrane spanning 4-domains A1)
- P2RX7 (purinergic receptor P2X 7)
- POT1 (protection of telomeres 1)
- RPS15 (ribosomal protein S15)
- TP53 (tumor protein p53)
